sw620
Homo sapiens, Harmonizome dataset GeneRIF Biological Term Annotations

Set type: biological term
Association: gene-biological term associations from literature-supported statements describing functions of genes
Measurement: association by literature curation

Genes (23):
CASP3, CD44, F2RL1, HAS2, HAS3, JUN, LGMN, MAPK14, MAPK3, MIR133B, MMP7, MMP9, NOX1, PROM1, RAC1, RHOA, SPINT1, TBPL1, TLR4, TNFRSF10A, TNFRSF10B, TP53, VCL
